Gene list: EJM
Species: Homo sapiens
Database: Harmonizome dataset Sanger Dependency Map Cancer Cell Line Proteomics
Description: cell line derived from haematopoietic_and_lymphoid_tissue (Cancer Cell Line Encyclopedia)
Link: https://cellmodelpassports.sanger.ac.uk/passports/SIDM01048
Set type: cell line
Association: gene-cell line associations by differential expression of genes across cell lines
Measurement: protein expression by mass spectrometry

Higher abundance (100):
- AGPS (alkylglycerone phosphate synthase)
- AGRN (agrin)
- AHDC1 (AT-hook DNA binding motif containing 1)
- ALG1 (ALG1 chitobiosyldiphosphodolichol beta-mannosyltransferase)
- ANK3 (ankyrin 3)
- ARHGEF6 (Rac/Cdc42 guanine nucleotide exchange factor 6)
- ARPC5L (actin related protein 2/3 complex subunit 5 like)
- ASNS (asparagine synthetase (glutamine-hydrolyzing))
- ATG2B (autophagy related 2B)
- ATP13A1 (ATPase 13A1)
- ATXN3 (ataxin 3)
- AVEN (apoptosis and caspase activation inhibitor)
- BAIAP2 (BAR/IMD domain containing adaptor protein 2)
- BOLA3 (bolA family member 3)
- BRINP2 (BMP/retinoic acid inducible neural specific 2)
- C12orf43 (chromosome 12 open reading frame 43)
- C19orf53 (chromosome 19 open reading frame 53)
- C4A (complement C4A (Chido/Rodgers blood group))
- CCDC167 (coiled-coil domain containing 167)
- CCDC86 (coiled-coil domain containing 86)
- CD320 (CD320 molecule)
- CEP104 (centrosomal protein 104)
- CLPP (caseinolytic mitochondrial matrix peptidase proteolytic subunit)
- CLPTM1L (CLPTM1 like)
- CNDP2 (carnosine dipeptidase 2)
- CUTA (cutA divalent cation tolerance homolog)
- DCPS (decapping enzyme, scavenger)
- DEF6 (DEF6 guanine nucleotide exchange factor)
- EDN3 (endothelin 3)
- EIF1B (eukaryotic translation initiation factor 1B)
- EMC9 (ER membrane protein complex subunit 9)
- ERP29 (endoplasmic reticulum protein 29)
- ERP44 (endoplasmic reticulum protein 44)
- EXOC7 (exocyst complex component 7)
- FKBP2 (FKBP prolyl isomerase 2)
- GMPPA (GDP-mannose pyrophosphorylase A)
- GMPPB (GDP-mannose pyrophosphorylase B)
- GOLPH3 (golgi phosphoprotein 3)
- GPATCH11 (G-patch domain containing 11)
- GSTZ1 (glutathione S-transferase zeta 1)
- HIP1R (huntingtin interacting protein 1 related)
- IGHG1 (immunoglobulin heavy constant gamma 1 (G1m marker))
- ITGB7 (integrin subunit beta 7)
- KAT8 (lysine acetyltransferase 8)
- LMAN2 (lectin, mannose binding 2)
- LOC100653005
- LOC105369341 (uncharacterized LOC105369341)
- MAP3K3 (mitogen-activated protein kinase kinase kinase 3)
- MAPK3 (mitogen-activated protein kinase 3)
- MCTS1 (MCTS1 re-initiation and release factor)
- MDP1 (magnesium dependent phosphatase 1)
- MEA1 (male-enhanced antigen 1)
- METTL1 (methyltransferase 1, tRNA methylguanosine)
- MIR6812 (microRNA 6812)
- MYDGF (myeloid derived growth factor)
- MYOZ2 (myozenin 2)
- NAA25 (N-alpha-acetyltransferase 25, NatB auxiliary subunit)
- NGLY1 (N-glycanase 1)
- OS9 (OS9 endoplasmic reticulum lectin)
- OSTF1 (osteoclast stimulating factor 1)
- PABPC3 (poly(A) binding protein cytoplasmic 3)
- PBXIP1 (PBX homeobox interacting protein 1)
- PET100 (PET100 cytochrome c oxidase chaperone)
- PLCG1 (phospholipase C gamma 1)
- PMVK (phosphomevalonate kinase)
- POGLUT1 (protein O-glucosyltransferase 1)
- PPIB (peptidylprolyl isomerase B)
- PPP6C (protein phosphatase 6 catalytic subunit)
- PRIM1 (DNA primase subunit 1)
- PRKCSH (PRKCSH beta subunit of glucosidase II)
- PRKD2 (protein kinase D2)
- RAB8A (RAB8A, member RAS oncogene family)
- RAP2B (RAP2B, member of RAS oncogene family)
- SDF2L1 (stromal cell derived factor 2 like 1)
- SDHAF3 (succinate dehydrogenase complex assembly factor 3)
- SEL1L (SEL1L adaptor subunit of SYVN1 ubiquitin ligase)
- SH3GLB2 (SH3 domain containing GRB2 like, endophilin B2)
- SLC1A4 (solute carrier family 1 member 4)
- SMYD5 (SMYD family member 5)
- SND1 (staphylococcal nuclease and tudor domain containing 1)
- STAT1 (signal transducer and activator of transcription 1)
- SYVN1 (synoviolin 1)
- TBCD (tubulin folding cofactor D)
- TIMM44 (translocase of inner mitochondrial membrane 44)
- TIMM8B (translocase of inner mitochondrial membrane 8 homolog B)
- TKFC (triokinase and FMN cyclase)
- TMED1 (transmembrane p24 trafficking protein 1)
- TMED5 (transmembrane p24 trafficking protein 5)
- TMT1A (thiol methyltransferase 1A)
- TNFRSF17 (TNF receptor superfamily member 17)
- TNS3 (tensin 3)
- TSPYL1 (TSPY like 1)
- TXNDC5 (thioredoxin domain containing 5)
- UBA5 (ubiquitin like modifier activating enzyme 5)
- UBE2J1 (ubiquitin conjugating enzyme E2 J1)
- USF2 (upstream transcription factor 2, c-fos interacting)
- VRK1 (VRK serine/threonine kinase 1)
- XRCC1 (X-ray repair cross complementing 1)
- YJU2 (YJU2 splicing factor homolog)
- ZBTB48 (zinc finger and BTB domain containing 48)

Lower abundance (100):
ACAD10, AKAP10, ANO6, ARHGAP15, ATP1A2, B4GALT5, BAZ1A, BAZ1B, BLM, CALCOCO2, CAPG, CAPN2, CAVIN2, CCDC81, CDK9, CFAP70, CHCHD6, CTNND1, DNAAF10, EFTUD2, EHD3, ERLIN2, ETFA, ETFB, FASTKD2,
FLYWCH2, FRA1D, FTO, GNAS, GNG12, HSD17B4, IER3IP1, ILK, ITGB1, KPNA4, MARCKSL1, MARK2, MED10, MGST2, MICA, MIPEP, MLF2, MLKL, MRPL1, MRPS12, MRPS30, NCKAP1L, NDUFA11, NUP37, NUP54,
NUP62, OAT, PDIA3, PHF14, PHF2, PLAG1, PLRG1, PLS3, POLG, PPIL4, PPP1CC, PRPF6, PRPF8, PTPN2, PTPRC, RABGGTA, RBM5, RMND1, RNF170, RP2, RREB1, RTN4, S100A14, SAMM50, SCP2,
SDSL, SF3B1, SF3B4, SKA3, SMG9, SNIP1, SNRNP200, SNRNP40, SNRPD2, SREK1, TASOR, TECPR2, TGS1, THTPA, TM7SF3, TMEM258, TPRN, TSPYL5, VCL, VIS1, VWA8, WDPCP, WRAP73, ZDHHC20, ZNF148
